Organism: Rattus norvegicus
Source: Gene Ontology annotations
Aspect: biological process
Evidence codes: IEA electronic annotation; ISO sequence orthology

Genes annotated directly (5):
- Pmaip1 (phorbol-12-myristate-13-acetate-induced protein 1): involved in, ISO
- Thbs1 (thrombospondin 1): involved in, IEA; ISO
- Stk4 (serine/threonine kinase 4): acts upstream of or within, ISO | involved in, IEA
- Sfrp1 (secreted frizzled-related protein 1): involved in, ISO
- Stk3 (serine/threonine kinase 3): acts upstream of or within, ISO | involved in, IEA

Genes annotated directly: acts upstream of or within, ISO (8):
- Skil (SKI-like proto-oncogene)
- Faf1 (Fas associated factor 1)
- Psen2 (presenilin 2)
- Mal (mal, T-cell differentiation protein)
- Zswim2 (zinc finger, SWIM-type containing 2)
- Pea15 (proliferation and apoptosis adaptor protein 15)
- Bmpr1b (bone morphogenetic protein receptor type 1B)
- Trps1 (transcriptional repressor GATA binding 1)

Further genes annotated to more specific terms (1):
- Atf3 (activating transcription factor 3)

GO term: positive regulation of extrinsic apoptotic signaling pathway via death domain receptors
Any process that activates or increases the frequency, rate or extent of extrinsic apoptotic signaling pathway via death domain receptors.
Identifier: GO:1902043
Synonyms: up regulation of extrinsic apoptotic signaling pathway via death domain receptors; up-regulation of extrinsic apoptotic signaling pathway via death domain receptors; upregulation of extrinsic apoptotic signaling pathway via death domain receptors
Parent terms: is a regulation of extrinsic apoptotic signaling pathway via death domain receptors; is a positive regulation of extrinsic apoptotic signaling pathway
Regulates: positively regulates extrinsic apoptotic signaling pathway via death domain receptors
Child terms with annotated genes: positive regulation of TRAIL-activated apoptotic signaling pathway (1)
